Organism: Homo sapiens
Source: Probes & Drugs

Targets (10):
- CDK7 (cyclin dependent kinase 7): cellular pActivity 6.23
- PDGFRB (platelet derived growth factor receptor beta): biochemical pActivity 7.17
- IRAK4 (interleukin 1 receptor associated kinase 4): biochemical pActivity 8.05
- CCNH (cyclin H): cellular pActivity 6.23
- RET (ret proto-oncogene): biochemical pActivity 7.98
- SRPK1 (SRSF protein kinase 1): biochemical pActivity 5.12
- IRAK1 (interleukin 1 receptor associated kinase 1): biochemical pActivity 5.83; cellular pActivity 6.82
- FLT3 (fms related receptor tyrosine kinase 3): biochemical pActivity 9.21; cellular pActivity 8.39
- BLK (BLK proto-oncogene, Src family tyrosine kinase): biochemical pActivity 7.39
- LCK (LCK proto-oncogene, Src family tyrosine kinase): biochemical pActivity 6.78

Compound: PD083946
